Organism: Arabidopsis thaliana
Source: Gene Ontology annotations
Aspect: biological process
Evidence codes: IEA electronic annotation

Genes annotated directly: involved in, IEA (4):
- AT3G07690 (6-phosphogluconate dehydrogenase family protein)
- GLY1
- GPDHC1 (6-phosphogluconate dehydrogenase family protein)
- GPDHp

GO term: glycerol-3-phosphate catabolic process
The chemical reactions and pathways resulting in the breakdown of glycerol-3-phosphate, a phosphoric monoester of glycerol.
Identifier: GO:0046168
Synonyms: glycerol-3-phosphate breakdown; glycerol-3-phosphate catabolism; glycerol-3-phosphate degradation
Parent terms: is a glycerol-3-phosphate metabolic process; is a organophosphate catabolic process; is a carbohydrate derivative catabolic process
